LCE2D (Homo sapiens): relations recorded in curated interaction databases

LCE2D interacts with ADAMTSL4 (IntAct/BioGRID) [PMID 25416956, 32296183]; CYSRT1 (IntAct/BioGRID) [PMID 32296183]; EFEMP2 (IntAct/BioGRID) [PMID 25416956]; GLRX3 (IntAct/BioGRID) [PMID 25416956, 32296183]; GRN (IntAct/BioGRID) [PMID 32296183]; GUCD1 (IntAct/BioGRID) [PMID 32296183]; HOXA1 (IntAct/BioGRID) [PMID 32296183]; KRTAP1-1 (IntAct/BioGRID) [PMID 32296183]; KRTAP1-3 (IntAct/BioGRID) [PMID 32296183]; KRTAP1-5 (IntAct/BioGRID) [PMID 32296183]; KRTAP10-5 (IntAct/BioGRID) [PMID 25416956]; KRTAP10-6 (IntAct/BioGRID) [PMID 32296183]; KRTAP10-8 (IntAct/BioGRID) [PMID 25416956, 32296183]; KRTAP10-9 (IntAct/BioGRID) [PMID 25416956, 32296183]; KRTAP12-3 (IntAct/BioGRID) [PMID 32296183]; KRTAP17-1 (IntAct/BioGRID) [PMID 32296183]; KRTAP19-2 (IntAct/BioGRID) [PMID 32296183]; KRTAP2-3 (BioGRID) [PMID 32296183]; KRTAP2-4 (IntAct/BioGRID) [PMID 32296183]; KRTAP4-1 (IntAct/BioGRID) [PMID 32296183]; KRTAP4-12 (IntAct/BioGRID) [PMID 25416956, 32296183]; KRTAP4-2 (IntAct/BioGRID) [PMID 32296183]; KRTAP5-2 (IntAct/BioGRID) [PMID 32296183]; KRTAP5-6 (IntAct) [PMID 32296183]; KRTAP5-7 (IntAct/BioGRID) [PMID 32296183].
LCE2D interacts with KRTAP5-9 (IntAct/BioGRID) [PMID 32296183]; KRTAP6-2 (IntAct/BioGRID) [PMID 32296183]; KRTAP9-3 (IntAct/BioGRID) [PMID 32296183]; KRTAP9-8 (IntAct/BioGRID) [PMID 32296183]; LCE1A (IntAct/BioGRID) [PMID 32296183]; LCE1B (IntAct/BioGRID) [PMID 32296183]; LCE1C (IntAct/BioGRID) [PMID 32296183]; LCE1D (IntAct/BioGRID) [PMID 32296183]; LCE1F (IntAct/BioGRID) [PMID 32296183]; LCE2B (IntAct/BioGRID) [PMID 32296183]; LCE2C (IntAct/BioGRID) [PMID 32296183]; NBPF19 (BioGRID) [PMID 32296183]; NCALD (IntAct/BioGRID) [PMID 32296183]; NOTCH2NLA (IntAct/BioGRID) [PMID 25416956, 32296183]; NOTCH2NLC (IntAct) [PMID 32296183]; NR4A3 (IntAct/BioGRID) [PMID 32296183]; NUFIP2 (IntAct/BioGRID) [PMID 32296183]; OTX1 (IntAct/BioGRID) [PMID 25416956, 32296183]; P4HB (IntAct/BioGRID) [PMID 32296183]; PLA2G10 (IntAct/BioGRID) [PMID 32296183]; PLSCR1 (IntAct/BioGRID) [PMID 25416956]; RGS20 (IntAct/BioGRID) [PMID 25416956]; RNF123 (BioGRID) [PMID 29676528]; RNF4 (IntAct/BioGRID) [PMID 32296183]; SLC39A7 (IntAct/BioGRID) [PMID 32296183].
LCE2D interacts with SMCP (IntAct/BioGRID) [PMID 32296183]; SPRY1 (IntAct/BioGRID) [PMID 25416956, 31515488, 32296183]; SPRY2 (IntAct/BioGRID) [PMID 25416956]; SUMO1P1 (IntAct/BioGRID) [PMID 25416956]; TRIM42 (IntAct/BioGRID) [PMID 32296183]; TSPAN4 (IntAct/BioGRID) [PMID 32296183]; VASN (IntAct/BioGRID) [PMID 32296183]; VWC2 (IntAct/BioGRID) [PMID 32296183].